Kinase: CDK5 (cyclin dependent kinase 5)
Species: Homo sapiens
Database: KEA3, BioGRID 2021 library
Content: binding partners from BioGRID

Interacting proteins (140):
- AKT2 (AKT serine/threonine kinase 2)
- ALAS1 (5'-aminolevulinate synthase 1)
- AMPH (amphiphysin)
- ANKRD55 (ankyrin repeat domain 55)
- APP (amyloid beta precursor protein)
- AURKC (aurora kinase C)
- BAG6 (BAG cochaperone 6)
- BRCC3 (BRCA1/BRCA2-containing complex subunit 3)
- BRD2 (bromodomain containing 2)
- BRD4 (bromodomain containing 4)
- C2CD5 (C2 calcium dependent domain containing 5)
- CABLES1 (Cdk5 and Abl enzyme substrate 1)
- CABLES2 (Cdk5 and Abl enzyme substrate 2)
- CCNA2 (cyclin A2)
- CCNB1 (cyclin B1)
- CCND1 (cyclin D1)
- CCND2 (cyclin D2)
- CCND3 (cyclin D3)
- CCNE1 (cyclin E1)
- CCNI (cyclin I)
- CCNI2 (cyclin I family member 2)
- CCT2 (chaperonin containing TCP1 subunit 2)
- CCT3 (chaperonin containing TCP1 subunit 3)
- CCT4 (chaperonin containing TCP1 subunit 4)
- CCT5 (chaperonin containing TCP1 subunit 5)
- CCT6A (chaperonin containing TCP1 subunit 6A)
- CCT7 (chaperonin containing TCP1 subunit 7)
- CCT8 (chaperonin containing TCP1 subunit 8)
- CDC25A (cell division cycle 25A)
- CDC25B (cell division cycle 25B)
- CDC25C (cell division cycle 25C)
- CDC37 (cell division cycle 37, HSP90 cochaperone)
- CDK14 (cyclin dependent kinase 14)
- CDK16 (cyclin dependent kinase 16)
- CDK18 (cyclin dependent kinase 18)
- CDK20 (cyclin dependent kinase 20)
- CDK3 (cyclin dependent kinase 3)
- CDK5 (cyclin dependent kinase 5)
- CDK5R1 (cyclin dependent kinase 5 regulatory subunit 1)
- CDK5RAP2 (CDK5 regulatory subunit associated protein 2)
- CDKN1A (cyclin dependent kinase inhibitor 1A)
- CDKN1B (cyclin dependent kinase inhibitor 1B)
- CEP128 (centrosomal protein 128)
- CHFR (checkpoint with forkhead and ring finger domains)
- CHORDC1 (cysteine and histidine rich domain containing 1)
- CNPPD1 (cyclin Pas1/PHO80 domain containing 1)
- COPZ1 (coat protein complex I subunit zeta 1)
- COXFA4L2 (cytochrome c oxidase hypoxia associated subunit FA4L2)
- DAB1 (DAB adaptor protein 1)
- DCLK3 (doublecortin like kinase 3)
- DIS3 (DIS3 exosome endoribonuclease and 3'-5' exoribonuclease)
- DNM1 (dynamin 1)
- DNMT1 (DNA methyltransferase 1)
- DRG1 (developmentally regulated GTP binding protein 1)
- ECT2 (epithelial cell transforming 2)
- EGFR (epidermal growth factor receptor)
- EGLN3 (egl-9 family hypoxia inducible factor 3)
- FASN (fatty acid synthase)
- FBXW11 (F-box and WD repeat domain containing 11)
- FIBP (FGF1 intracellular binding protein)
- FKBP4 (FKBP prolyl isomerase 4)
- FKBP5 (FKBP prolyl isomerase 5)
- FZR1 (fizzy and cell division cycle 20 related 1)
- GAK (cyclin G associated kinase)
- GAPDH (glyceraldehyde-3-phosphate dehydrogenase)
- GBP1 (guanylate binding protein 1)
- GLUD1 (glutamate dehydrogenase 1)
- GORASP2 (golgi reassembly stacking protein 2)
- GSK3B (glycogen synthase kinase 3 beta)
- H1-0 (H1.0 linker histone)
- H1-1 (H1.1 linker histone, cluster member)
- H1-5 (H1.5 linker histone, cluster member)
- HDAC4 (histone deacetylase 4)
- HEXIM1 (HEXIM P-TEFb complex subunit 1)
- HIF1AN (hypoxia inducible factor 1 subunit alpha inhibitor)
- HMGA1 (high mobility group AT-hook 1)
- HSCB (HscB mitochondrial iron-sulfur cluster cochaperone)
- HSP90AA1 (heat shock protein 90 alpha family class A member 1)
- HSP90AB1 (heat shock protein 90 alpha family class B member 1)
- HTR6 (5-hydroxytryptamine receptor 6)
- HTRA2 (HtrA serine peptidase 2)
- IGF1R (insulin like growth factor 1 receptor)
- INS (insulin)
- KIF26B (kinesin family member 26B)
- LARP7 (La ribonucleoprotein 7, transcriptional regulator)
- LMTK1 (lemur tail kinase 1)
- LMTK2 (lemur tail kinase 2)
- LRRK2 (leucine rich repeat kinase 2)
- LZTS2 (leucine zipper tumor suppressor 2)
- MAPT (microtubule associated protein tau)
- MAST1 (microtubule associated serine/threonine kinase 1)
- MBP (myelin basic protein)
- MEOX2 (mesenchyme homeobox 2)
- MIB1 (MIB E3 ubiquitin protein ligase 1)
- NDEL1 (nudE neurodevelopment protein 1 like 1)
- NEDD4 (NEDD4 E3 ubiquitin protein ligase)
- NEDD4L (NEDD4 like E3 ubiquitin protein ligase)
- NES (nestin)
- NF2 (NF2, moesin-ezrin-radixin like (MERLIN) tumor suppressor)
- NRAS (NRAS proto-oncogene, GTPase)
- NTRK1 (neurotrophic receptor tyrosine kinase 1)
- NUBP2 (NUBP iron-sulfur cluster assembly factor 2, cytosolic)
- ODF1 (outer dense fiber of sperm tails 1)
- PAK1 (p21 (RAC1) activated kinase 1)
- PCNA (proliferating cell nuclear antigen)
- PGRMC1 (progesterone receptor membrane component 1)
- PIK3CA (phosphatidylinositol-4,5-bisphosphate 3-kinase catalytic subunit alpha)
- PIKFYVE (phosphoinositide kinase, FYVE-type zinc finger containing)
- PLEKHA4 (pleckstrin homology domain containing A4)
- PPARG (peroxisome proliferator activated receptor gamma)
- PRCC (proline rich mitotic checkpoint control factor)
- PRKN (parkin RBR E3 ubiquitin protein ligase)
- PSEN1 (presenilin 1)
- RB1 (RB transcriptional corepressor 1)
- RNF32 (ring finger protein 32)
- RPE (ribulose-5-phosphate-3-epimerase)
- RPL34 (ribosomal protein L34)
- RPTOR (regulatory associated protein of MTOR complex 1)
- SARNP (SAP domain containing ribonucleoprotein)
- SCYL2 (SCY1 like pseudokinase 2)
- SEPTIN11 (septin 11)
- SEPTIN7 (septin 7)
- SH3GLB1 (SH3 domain containing GRB2 like, endophilin B1)
- SPDYA (speedy/RINGO cell cycle regulator family member A)
- SPDYE4 (speedy/RINGO cell cycle regulator family member E4)
- STIP1 (stress induced phosphoprotein 1)
- STUB1 (STIP1 homology and U-box containing protein 1)
- STX1A (syntaxin 1A)
- STXBP1 (syntaxin binding protein 1)
- SUB1 (SUB1 regulator of transcription)
- TCP1 (t-complex 1)
- TLN1 (talin 1)
- TMEM94 (transmembrane protein 94)
- TP53 (tumor protein p53)
- TRAP1 (TNF receptor associated protein 1)
- TRIM28 (tripartite motif containing 28)
- TRIM59 (tripartite motif containing 59)
- UBE2A (ubiquitin conjugating enzyme E2 A)
- UCHL1 (ubiquitin C-terminal hydrolase L1)
- YBX3 (Y-box binding protein 3)
